GO Biological Process Annotations 2023
Organism: Homo sapiens
Source: Harmonizome
curated annotations of genes with biological processes

## response to dithiothreitol
Any process that results in a change in state or activity of a cell or an organism (in terms of movement, secretion, enzyme production, gene expression, etc.) as a result of a dithiothreitol stimulus. (Gene Ontology, GO_0072720)
Genes: GDF1, KAT7

## positive regulation of eosinophil degranulation
Any process that activates or increases the frequency, rate or extent of eosinophil degranulation. (Gene Ontology, GO_0043311)
Genes: F2RL1, STX4

## regulation of microglial cell mediated cytotoxicity
Genes: CX3CR1, ITGAM, SPI1, TYROBP, UXT

## mitral valve formation
The developmental process pertaining to the initial formation of the mitral valve from unspecified parts. This process begins with the specific processes that contribute to the appearance of the discrete structure and ends when the structural rudiment is recognizable. (Gene Ontology, GO_0003192)
Genes: DCHS1, NOTCH1, ZFPM1

## extracellular negative regulation of signal transduction
Any negative regulation of signal transduction that takes place in extracellular region. (Gene Ontology, GO_1900116)
Genes: CD46, LRPAP1, ZNF653

## motor learning
Genes: GPR88

## pulmonary valve formation
The developmental process pertaining to the initial formation of the pulmonary valve from unspecified parts. This process begins with the specific processes that contribute to the appearance of the discrete structure and ends when the structural rudiment is recognizable. (Gene Ontology, GO_0003193)
Genes: GJA5, TBX20

## positive regulation of clathrin-dependent endocytosis
Any process that activates or increases the frequency, rate or extent of clathrin-mediated endocytosis. (Gene Ontology, GO_2000370)
Genes: CCL14, DAB2, DGKD, WASL

## chitin catabolic process
The chemical reactions and pathways resulting in the breakdown of chitin, a linear polysaccharide consisting of beta-(1->4)-linked N-acetyl-D-glucosamine residues. (Gene Ontology, GO_0006032)
Genes: CHI3L1, CHI3L2, CHIA, CHIT1, CTBS, OVGP1

## vitamin A import into cell
The directed movement of vitamin A into a cell or organelle. Vitamin A is any of several retinoid derivatives of beta-carotene, primarily retinol, retinal, or retinoic acid. (Gene Ontology, GO_0071939)
Genes: STRA6

## reelin-mediated signaling pathway
A series of molecular signals initiated by the binding of reelin (a secreted glycoprotein) to a receptor on the surface of a target cell, and ending with regulation of a downstream cellular process, e.g. transcription. (Gene Ontology, GO_0038026)
Genes: LRP8, PAFAH1B1, RELN, STAT5A, VLDLR

## L-cysteine metabolic process
The chemical reactions and pathways involving L-cysteine, the L-enantiomer of 2-amino-3-mercaptopropanoic acid, i.e. (2R)-2-amino-3-mercaptopropanoic acid. (Gene Ontology, GO_0046439)
Genes: AGXT, CBS, CDO1

## dermatan sulfate catabolic process
The chemical reactions and pathways resulting in the breakdown of dermatan sulfate, any of a group of glycosaminoglycans with repeats consisting of beta-(1,4)-linked L-iduronyl-beta-(1,3)-N-acetyl-D-galactosamine 4-sulfate units. (Gene Ontology, GO_0030209)
Genes: IDUA

## Purkinje myocyte development
The process whose specific outcome is the progression of a Purkinje myocyte over time, from its formation to the mature structure. The Purkinje myocyte (also known as cardiac Purkinje fiber) is part of the cardiac conduction system that receives signals from the bundle of His and innervates the ventricular cardiac muscle. (Gene Ontology, GO_0003165)
Genes: DSG2, IRX3

## vitamin D biosynthetic process
The chemical reactions and pathways resulting in the formation of vitamin D, any of a group of related, fat-soluble compounds that are derived from delta-5,7 steroids and play a central role in calcium metabolism. Specific forms of vitamin D include calciferol (ergocalciferol; vitamin D2) and cholecalciferol (calciol; vitamin D3). (Gene Ontology, GO_0042368)
Genes: CYP27A1, CYP27B1, CYP2R1

## lncRNA catabolic process
Genes: WDR82, ZC3H4

## catechol-containing compound catabolic process
The chemical reactions and pathways resulting in the breakdown of catechol-containing compounds. Catechol is a compound containing a pyrocatechol nucleus or substituent. (Gene Ontology, GO_0019614)
Genes: COMT, LRTOMT

## alanyl-tRNA aminoacylation
The process of coupling alanine to alanyl-tRNA, catalyzed by alanyl-tRNA synthetase. In tRNA aminoacylation, the amino acid is first activated by linkage to AMP and then transferred to either the 2'- or the 3'-hydroxyl group of the 3'-adenosine residue of the tRNA. (Gene Ontology, GO_0006419)
Genes: AARS1, AARS2

## biotin metabolic process
The chemical reactions and pathways involving biotin, cis-tetrahydro-2-oxothieno(3,4-d)imidazoline-4-valeric acid; the (+) enantiomer is very widely distributed in cells and serves as a carrier in a number of enzymatic beta-carboxylation reactions. (Gene Ontology, GO_0006768)
Genes: BTD, HLCS, MCCC1

## neutral lipid catabolic process
The chemical reactions and pathways resulting in the breakdown of neutral lipids, lipids only soluble in solvents of very low polarity. (Gene Ontology, GO_0046461)
Genes: ABHD12, ABHD2, ABHD6, LYPLA2, MGLL

## L-cysteine catabolic process
The chemical reactions and pathways resulting in the breakdown of L-cysteine, the L-enantiomer of 2-amino-3-mercaptopropanoic acid, i.e. (2R)-2-amino-3-mercaptopropanoic acid. (Gene Ontology, GO_0019448)
Genes: AGXT, CBS, CDO1, CSAD

## response to alkaline pH
Any process that results in a change in state or activity of a cell or an organism (in terms of movement, secretion, enzyme production, gene expression, etc.) as a result of a pH stimulus with pH > 7. pH is a measure of the acidity or basicity of an aqueous solution. (Gene Ontology, GO_0010446)
Genes: ACER1, INSRR, KCNK4

## positive regulation of T cell anergy
Any process that activates or increases the frequency, rate, or extent of T cell anergy. (Gene Ontology, GO_0002669)
Genes: LILRB4

## immune response in nasopharyngeal-associated lymphoid tissue
Genes: BPIFA1

## negative regulation of keratinocyte apoptotic process
Any process that stops, prevents or reduces the frequency, rate or extent of keratinocyte apoptotic process. (Gene Ontology, GO_1902173)
Genes: SERPINB13

## lymphoid lineage cell migration into thymus
Genes: BCL11B

## cell differentiation involved in kidney development
The process in which relatively unspecialized cells acquire specialized structural and/or functional features that characterize the cells of the kidney as it progresses from its formation to the mature state. (Gene Ontology, GO_0061005)
Genes: OXSR1, SIX2

## pyridoxine biosynthetic process
The chemical reactions and pathways resulting in the formation of pyridoxine, 2-methyl-3-hydroxy-4,5-bis(hydroxymethyl)pyridine, one of the vitamin B6 compounds. (Gene Ontology, GO_0008615)
Genes: PSAT1

## positive regulation of TORC2 signaling
Genes: NCKAP1L, OTUD5, SIK3, TELO2, USP9X

## geranylgeranyl diphosphate metabolic process
The chemical reactions and pathways involving geranylgeranyl diphosphate, a polyprenol compound involved in the biosynthesis of a variety of terpenoids including chlorophylls, carotenoids, tocopherols, plastoquinones, and the plant hormones gibberellins. (Gene Ontology, GO_0033385)
Genes: PLPP6

